# ZNF197 human tf ARCHS4 coexpression

Organism: Homo sapiens
Source: Enrichr library ARCHS4 TFs Coexp
Set type: genes whose expression correlates most with the named gene across public RNA-seq samples
Resource: http://amp.pharm.mssm.edu/archs4

Genes (299):
ABI2, AC005086.1, AC008565.1, AC020983.5, AC079834.1, AC107983.4, ADAMTS7P4, AFDN, AK7, AKAP7, AKAP9, ANKRD12, ANKRD36B, ANKS1B, AP3B2, ARHGAP21, ARK2C, ATAT1, ATF2, ATG10, BCO2, BEX4, BRF2, BTF3L4, C11orf91,
C22orf42, CASTOR3P, CATSPERG, CBX5, CCDC88A, CD200, CDH2, CELF3, CELF6, CEP170, CFAP68, CHD7, CHRNA7, CIBAR1, CLHC1, CPLANE1, CRMP1, CSPG4P12, CTC-448F2.6, CTD-2161E19.1, CTD-2248H3.1, CTNNA2, CXADR, CXXC4, CYB561D1,
CYP2D7, CYP51A1, DAAM1, DCC, DDX5, DISP2, DNAAF6, DPF1, DPY19L2P4, DPYSL4, DPYSL5, DRAXIN, ELAVL4, ELMOD2, ENAH, EPM2AIP1, FAM110B, FBL, FBXO16, FBXO22, FLJ42102, FNBP1L, FSD1, FSD1L, FSIP2,
FSTL5, FXYD6, FZD3, GAL3ST4, GDAP1, GDAP1L1, GLRA3, GNG2, GPC2, GPR6, GPRASP2, GREB1L, GS1-393G12.13, GSTA4, GTF2IP7, HACE1, HDAC2, HNRNPDL, HSD11B1L, HSDL1, HSPA4L, IFT81, INA, IP6K2, IPO5P1,
IPO9, IRX2, ISLR2, JAKMIP2, KBTBD6, KCNH8, KCNIP1, KIDINS220, KIF3A, KIF5C, KLC1, KLHL7, KLHL9, KMT2E, L3MBTL1, LRCH2, LRP8, LRRC49, LRRC55, LRRC7, MAGED4, MAGED4B, MAGI2, MAP1B, MAP2,
MAP3K13, MAP6, MAPK8, MARCHF6, MATCAP1, MBD5, MDM4, MDS2, MEIS3, MFSD8, MLLT11, MORN4, MPLKIP, MPP3, MSANTD3-TMEFF1, MYEF2, MYO16, N4BP2L2, NOS2P3, NOVA1, NPIPA3, NREP, NSUN6, NUDT10, ODF2L,
OPA3, ORC4, PAK3, PBRM1, PCBP4, PCDHA9, PCDHB2, PCNX4, PDE11A, PHF6, PHIP, PIK3C3, PIN1P1, PKD1L2, PKIA, PNMA8A, PNPLA8, POC5, POU3F3, PSPN, PTGR2, PTMAP5, PTPRD, RBSN, RCN2,
RGPD1, RGPD5, RIMKLB, RND3, RNF223, RO60, RP1-292B18.1, RP11-159H3.1, RP11-226L15.1, RP11-333A23.2, RP11-44D5.1, RP11-529H20.3, RP11-563H6.1, RP11-648O15.1, RP11-788M5.3, RP11-812I20.2, RP3-375P9.2, RPAIN, RPL13AP17, RPL17P41, RPL27AP, RPL32P34, RPL37AP8, RPL7AP14, RPS10P14,
RPS12P5, RPS21, RPS26P54, RPS26P55, RPS6KL1, RUFY2, RUFY3, SANBR, SCG3, SGCE, SKIDA1, SLITRK1, SNAPC3, SOX11, SPINK9, SPRYD4, SRGAP3, SRP9, SRSF12, ST8SIA2, STMN1, STMN4, STOX2, TBCAP1, TBCK,
TCEAL7, TENM4, TFAP2B, THAP6, TIA1, TMEM106B, TMEM167A, TMEM169, TMEM196, TMEM213, TMEM35A, TMSB15A, TOX3, TP53BP1, TRIM36, TRIM73, TSSC2, TTC3, TUBA1A, TUBB2B, TUBB3, TUT4, TXNDC16, UBE2E2, UBE3A,
UBOX5, UCHL1, USP42, VBP1, VEZT, WDR17, WDR93, WSB1, YWHAQ, ZBTB41, ZBTB8B, ZC3H6, ZDHHC15, ZFHX4, ZFP14, ZMYM5, ZNF134, ZNF160, ZNF20, ZNF211, ZNF253, ZNF283, ZNF292, ZNF300, ZNF382,
ZNF396, ZNF440, ZNF506, ZNF527, ZNF532, ZNF559-ZNF177, ZNF570, ZNF608, ZNF627, ZNF665, ZNF681, ZNF682, ZNF702P, ZNF713, ZNF721, ZNF738, ZNF791, ZNF793, ZNF823, ZNF84, ZNF891, ZNF91, ZRSR2, ZSCAN9
